Organism: Macaca mulatta
Source: Gene Ontology annotations
Aspect: biological process
Evidence codes: IEA electronic annotation

Genes annotated directly (1):
- RIPK2 (receptor interacting serine/threonine kinase 2): involved in, IEA

Further genes annotated to more specific terms (30):
- A0A5F7ZLK6
- AP3B1 (adaptor related protein complex 3 subunit beta 1)
- CD14 (CD14 molecule)
- CHUK (component of inhibitor of nuclear factor kappa B kinase complex)
- ECSIT (ECSIT signaling integrator)
- IRAK1 (interleukin 1 receptor associated kinase 1)
- IRAK2 (interleukin 1 receptor associated kinase 2)
- IRF3 (interferon regulatory factor 3)
- LY96 (lymphocyte antigen 96)
- MAP3K7 (mitogen-activated protein kinase kinase kinase 7)
- MYD88 (MYD88 innate immune signal transduction adaptor)
- NFKBIA (NFKB inhibitor alpha)
- NMI (N-myc and STAT interactor)
- OAS1 (2'-5'-oligoadenylate synthetase 1)
- PIK3AP1 (phosphoinositide-3-kinase adaptor protein 1)
- PRKCE (protein kinase C epsilon)
- RAB11FIP2 (RAB11 family interacting protein 2)
- RELA (RELA proto-oncogene, NF-kB subunit)
- SCIMP (SLP adaptor and CSK interacting membrane protein)
- TBK1 (TANK binding kinase 1)
- TICAM1 (TIR domain containing adaptor molecule 1)
- TIRAP (TIR domain containing adaptor protein)
- TLR2 (toll like receptor 2)
- TLR4 (toll like receptor 4)
- TLR5 (toll like receptor 5)
- TNIP2 (TNFAIP3 interacting protein 2)
- TNIP3 (TNFAIP3 interacting protein 3)
- TRAF3 (TNF receptor associated factor 3)
- TRAF6 (TNF receptor associated factor 6)
- TRIL (TLR4 interactor with leucine rich repeats)

GO term: cell surface toll-like receptor signaling pathway
The series of molecular signals initiated by a ligand binding to a cell surface pattern recognition receptor (PRR) of the toll-like family.
Identifier: GO:0140895
Synonyms: cell surface TLR signaling pathway
Parent terms: is a cell surface pattern recognition receptor signaling pathway
Child terms with annotated genes: toll-like receptor 2 signaling pathway (4); toll-like receptor 4 signaling pathway (27); toll-like receptor 5 signaling pathway (2)
